negative regulation of cell growth
Mus musculus, miEAA, miRPathDB GO Biological process mature

microRNAs (1):
- mmu-miR-369-5p
